GAD Gene-Disease Associations
Organism: Homo sapiens
Source: Harmonizome
Gene-disease associations curated from genetic association studies

F2, F5, MTHFR (premature birth; thrombophilia; disease cluster belonging to disease group reproduction (Genetic Association Database))
NR3C1 (cardiovascular diseases; cerebral arterial diseases; coronary disease; hypercholesterolemia; disease cluster belonging to disease group cardiovascular (Genetic Association Database))
VEGFA (adenocarcinoma; esophageal neoplasms;; disease cluster belonging to disease group cancer (Genetic Association Database))
BDNF (angina, unstable; coronary artery disease; disease cluster belonging to disease group cardiovascular (Genetic Association Database))
HLA-B (chinese ankylosing spondylitis patients; disease cluster belonging to disease group immune (Genetic Association Database))
TP53 (increased aggressiveness; disease cluster belonging to disease group cancer (Genetic Association Database))
GAA (glycogen storage disease type ii; heart diseases; disease cluster belonging to disease group metabolic (Genetic Association Database))
HLA-DRB1 (autologous mixed lymphocyte reaction; disease cluster belonging to disease group immune (Genetic Association Database))
OGG1 (adenoma; adenomatous polyps; carcinoma; colonic neoplasms; disease cluster belonging to disease group cancer (Genetic Association Database))
PON1 (childhood brain tumor; disease cluster belonging to disease group cancer (Genetic Association Database))
TLR8, TLR9 (hemorrhagic fever, crimean)
EPHX1 (phenytoin-induced congenital malformations; disease cluster belonging to disease group developmental (Genetic Association Database))
CYP2E1, GSTM1, NAT2 (drug-induced liver injury; tuberculosis; disease cluster belonging to disease group unknown (Genetic Association Database))
CCL5 (arthritis, juvenile rheumatoid; recurrence; disease cluster belonging to disease group immune (Genetic Association Database))
FOLH1 (kidney failure, chronic; folate; homocysteine; disease cluster belonging to disease group renal (Genetic Association Database))
SERPINE1 (disseminated intravascular coagulation; meningococcal infections; disease cluster belonging to disease group unknown (Genetic Association Database))
MMP1, MMP2, MMP3, MMP9, TIMP2, TIMP3 (carotid artery diseases; carotid artery stenosis; carotid stenosis; hypertension; disease cluster belonging to disease group cardiovascular (Genetic Association Database))
CPB2 (coronary artery disease; death, sudden, cardiac; disease cluster belonging to disease group cardiovascular (Genetic Association Database))
HADHA (hellp syndrome; acute fatty liver of pregnancy; disease cluster belonging to disease group other (Genetic Association Database))
BCL11A, HBB, HBG2, HBS1L, MYB (anemia, sickle cell; pain; disease cluster belonging to disease group hematological (Genetic Association Database))
FSHR (ovarian hyperstimulation syndrome; OMIM mapping confirmed by DO. [SN]. (Human Disease Ontology, DOID_5425))
XRCC1 (carcinoma, squamous cell; leukoplakia, oral; mouth neoplasms; papillomavirus infections; disease cluster belonging to disease group cancer (Genetic Association Database))
F5 (thrombosis; varicose ulcer; disease cluster belonging to disease group cardiovascular (Genetic Association Database))
C4A (purpura, allergic; disease cluster belonging to disease group immune (Genetic Association Database))
APOE, ESR1, IL1B, IL6 (alzheimer disease; alzheimer's disease; dementia; disease cluster belonging to disease group neurological (Genetic Association Database))
PPARG (increased plasma concentrations of total cholesterol; disease cluster belonging to disease group metabolic (Genetic Association Database))
ACVR1, ENG, TGFB1, TGFBR1, TGFBR2, TGFBR3 (intracranial aneurysm; stroke; disease cluster belonging to disease group cardiovascular (Genetic Association Database))
CMYA5 (disease models, animal; hypertension; hypertrophy, left ventricular; disease cluster belonging to disease group cardiovascular (Genetic Association Database))
AGTR1, AGTR2, HP, ITGB3 (myocardial infarct; cardiovascular disease; disease cluster belonging to disease group cardiovascular (Genetic Association Database))
IFNL3 (hepatitis c; hiv infections; liver cirrhosis; disease cluster belonging to disease group infection (Genetic Association Database))
